Therapeutic Target Database, literature-reported target

Drugs by highest clinical status
Investigative: Il-94 (inhibitor)

Function: Acts as downstream effector of the small GTPases CDC42 and RAC1. Activation by the binding of active CDC42 and RAC1 results in a conformational change and a subsequent autophosphorylation on several serine and/or threonine residues. Full-length PAK2 stimulates cell survival and cell growth. Phosphorylates MAPK4 and MAPK6 and activates the downstream target MAPKAPK5, a regulator of F-actin polymerization and cell migration. Phosphorylates JUN and plays an important role in EGF-induced cell proliferation. Phosphorylates many other substrates including histone H4 to promote assembly of H3. 3 and H4 into nucleosomes, BAD, ribosomal protein S6, or MBP. Additionally, associates with ARHGEF7 and GIT1 to perform kinase-independent functions such as spindle orientation control during mitosis. On the other hand, apoptotic stimuli such as DNA damage lead to caspase-mediated cleavage of PAK2, generating PAK-2p34, an active p34 fragment that translocates to the nucleus and promotes cellular apoptosis involving the JNK signaling pathway. Caspase-activated PAK2 phosphorylates MKNK1 and reduces cellular translation. Serine/threonine protein kinase that plays a role in a variety of different signaling pathways including cytoskeleton regulation, cell motility, cell cycle progression, apoptosis or proliferation.
EC number: EC 2.7.11.1
Class: Kinase
Synonyms: p21-activated kinase 2; Serine/threonine-protein kinase PAK 2; S6/H4 kinase; PAK65; PAK-2; Gamma-PAK
Gene: PAK2
Target: PAK-2 protein kinase (PAK2)
